microRNA set: intramolecular transferase activity, phosphotransferases (GO:0016868)
Species: Mus musculus
Database: miEAA, GO Annotations indirect mature

microRNAs (19):
mmu-miR-204-5p, mmu-miR-211-5p, mmu-miR-216a-5p, mmu-miR-216b-5p, mmu-miR-343, mmu-miR-3473c, mmu-miR-466d-5p, mmu-miR-466h-5p, mmu-miR-466i-5p, mmu-miR-466j, mmu-miR-466k, mmu-miR-466l-5p, mmu-miR-466m-5p, mmu-miR-466n-5p, mmu-miR-5123, mmu-miR-592-5p, mmu-miR-669b-5p, mmu-miR-669m-5p, mmu-miR-669n
